chagas
Homo sapiens, Harmonizome dataset GeneRIF Biological Term Annotations

Set type: biological term
Association: gene-biological term associations from literature-supported statements describing functions of genes
Measurement: association by literature curation

Genes (41):
ENPEP, VIP, TNF, NFKBIL1, IL2RA, ACTC1, IL15, HP, PNPLA8, FOXP3, IL17A, BDNF, HMOX1, IFNG, NPPC, CD4, NOS2, PDGFRB, CYP21A2, IL7, IL10, CXCL10, CCL2, CCR5, HLA-DRB1,
TIRAP, MIF, TLR2, IL6, PTGS2, TRB, NPPB, PTPN22, LOC100289290, CTSB, TLR4, MBL2, TNFRSF1B, FCN2, CXCL9, NTRK1
